Phenotype: thin atrioventricular cushion
Species: Mus musculus
Database: Mouse Genome Informatics, Mammalian Phenotype annotations of single-gene genotypes
Description: reduced thickness of the mounds of embryonic connective tissue that bulge into the fetal atrioventricular canal
Identifier: MP:0000300
Parent terms: is a decreased atrioventricular cushion size

Genes whose perturbation gives this phenotype (2):
- Rbm24 (RNA binding motif protein 24): Rbm24<tm1.1Xch>/Rbm24<tm1.1Xch> PMID:29358667
- Erbb3 (erb-b2 receptor tyrosine kinase 3): Erbb3<tm1Gne>/Erbb3<tm1Gne> PMID:9362461
